positive regulation of t cell differentiation
Homo sapiens, Harmonizome dataset GO Biological Process Annotations 2015

Any process that activates or increases the frequency, rate or extent of T cell differentiation. (Gene Ontology, GO_0045582)

Link: http://amigo.geneontology.org/amigo/term/GO:0045582
Set type: biological process

Genes (60):
- CD80 (CD80 molecule)
- SHH (sonic hedgehog signaling molecule)
- IL23R (interleukin 23 receptor)
- HLX (H2.0 like homeobox)
- TNFSF4 (TNF superfamily member 4)
- ZBTB1 (zinc finger and BTB domain containing 1)
- IL36R (interleukin 36 receptor)
- SASH3 (SAM and SH3 domain containing 3)
- NKAP (NFKB activating protein)
- IL6 (interleukin 6)
- CD83 (CD83 molecule)
- RARA (retinoic acid receptor alpha)
- STAT5A (signal transducer and activator of transcription 5A)
- ITPKB (inositol-trisphosphate 3-kinase B)
- IL23A (interleukin 23 subunit alpha)
- VNN1 (vanin 1)
- NCKAP1L (NCK associated protein 1 like)
- TESPA1 (thymocyte expressed, positive selection associated 1)
- IL4 (interleukin 4)
- SOCS5 (suppressor of cytokine signaling 5)
- EGR3 (early growth response 3)
- HLA-G (major histocompatibility complex, class I, G)
- IL2RA (interleukin 2 receptor subunit alpha)
- SART1 (spliceosome associated factor 1, recruiter of U4/U6.U5 tri-snRNP)
- TGFBR2 (transforming growth factor beta receptor 2)
- IL12A (interleukin 12A)
- ZAP70 (zeta chain of T cell receptor associated protein kinase 70)
- CD46 (CD46 molecule)
- IL36B (interleukin 36 beta)
- IL4R (interleukin 4 receptor)
- SYK (spleen associated tyrosine kinase)
- MYB (MYB proto-oncogene, transcription factor)
- IL12B (interleukin 12B)
- IL7 (interleukin 7)
- IL12RB1 (interleukin 12 receptor subunit beta 1)
- AP3B1 (adaptor related protein complex 3 subunit beta 1)
- IKZF1 (IKAROS family zinc finger 1)
- PRKCZ (protein kinase C zeta)
- CCL19 (C-C motif chemokine ligand 19)
- FOXP3 (forkhead box P3)
- AP3D1 (adaptor related protein complex 3 subunit delta 1)
- CD74 (CD74 molecule)
- LCK (LCK proto-oncogene, Src family tyrosine kinase)
- CARMIL2 (capping protein regulator and myosin 1 linker 2)
- TNFSF9 (TNF superfamily member 9)
- RIPK2 (receptor interacting serine/threonine kinase 2)
- ADAM8 (ADAM metallopeptidase domain 8)
- CD86 (CD86 molecule)
- ADA (adenosine deaminase)
- IL2 (interleukin 2)
- GATA3 (GATA binding protein 3)
- STAT5B (signal transducer and activator of transcription 5B)
- IHH (Indian hedgehog signaling molecule)
- XBP1 (X-box binding protein 1)
- ZBTB16 (zinc finger and BTB domain containing 16)
- PNP (purine nucleoside phosphorylase)
- IL7R (interleukin 7 receptor)
- GLI3 (GLI family zinc finger 3)
- BAD (BCL2 associated agonist of cell death)
- GLI2 (GLI family zinc finger 2)
